compound 23 [PMID: 17125252]
Homo sapiens, Probes & Drugs

Targets (6):
- CYP2A6 (cytochrome P450 family 2 subfamily A member 6): inhibitor; biochemical pActivity 6.22
- CYP2B6 (cytochrome P450 family 2 subfamily B member 6): biochemical pActivity 6.22
- CYP2C19 (cytochrome P450 family 2 subfamily C member 19): biochemical pActivity 6.05
- CYP2C9 (cytochrome P450 family 2 subfamily C member 9): biochemical pActivity 6.3
- CYP2E1 (cytochrome P450 family 2 subfamily E member 1): inhibitor; biochemical pActivity 7.4
- CYP3A4 (cytochrome P450 family 3 subfamily A member 4): biochemical pActivity 4.02
